# mushroom body intrinsic neuron

Organism: Drosophila melanogaster
Source: Alliance of Genome Resources curated wild-type expression

An interneuron that innervates only the mushroom body.

Genes expressed here (2):
- dco (discs overgrown): (third instar larval stage, immunohistochemistry) PMID:10821764
- dac (dachshund): (pharate adult stage P13, immunohistochemistry) PMID:10821764; (pharate adult stage P12(ii), immunohistochemistry) PMID:10821764; 11 more

Further genes annotated to more specific terms (90):
drl, Hn, hh, bun, ey, Ide, RanBPM, Pka-C1, Nrt, Ent2, Uba1, dlg1, Clk, aus, Stat92E, slgA, Nmdar1, Dop1R1, Octbeta1R, neur, Tab2, Optix, insc, dome, orb2,
Gad1, 2mit, brp, tll, chico, Tob, kis, Bx, tap, sick, dnc, amn, elav, Rgk1, IP3K2, upd1, Oamb, Nf1, scb, Mef2, Drep2, gish, Ddc, DAT, EcR,
DAAM, be, bol, Rpn6, Fas2, sNPF, pros, ptc, SLC22A, dbr, trio, X11L, Delta, svr, prt, fru, mir-let7, lncRNA:let7C, pain, Appl, Src64B, Nrg, Fmr1, ab, sca,
me31B, bsk, ChAT, kra, 5-HT1A, nemy, Myo31DF, GlcAT-P, 5-HT1B, HDAC4, Tmc, Gprk2, mGluR, CaMKII, Rx

Identifier: FBbt:00007484
Synonyms: MBIN
Parent terms: is a interneuron
Child terms with annotated genes: Kenyon cell (86); mushroom body dorsal paired medial cell (6); adult mushroom body anterior paired lateral cell (1)
